epidermis morphogenesis
Homo sapiens, miEAA, miRPathDB GO Biological process mature

microRNAs (13):
hsa-miR-130a-3p, hsa-miR-135a-5p, hsa-miR-145-5p, hsa-miR-148a-3p, hsa-miR-150-3p, hsa-miR-153-3p, hsa-miR-199a-5p, hsa-miR-200a-3p, hsa-miR-203a-3p, hsa-miR-206, hsa-miR-21-5p, hsa-miR-34a-3p, hsa-miR-422a
